Gene list: REST
Species: Homo sapiens
Database: Harmonizome dataset MotifMap Predicted Transcription Factor Targets
Description: RE1-silencing transcription factor. This gene encodes a transcriptional repressor that represses neuronal genes in non-neuronal tissues. It is a member of the Kruppel-type zinc finger transcription factor family. It represses transcription by binding a DNA sequence element called the neuron-restrictive silencer element. The protein is also found in undifferentiated neuronal progenitor cells and it is thought that this repressor may act as a master negative regular of neurogenesis. Alternatively spliced transcript variants have been described [provided by RefSeq, Jul 2010] (NCBI Entrez Gene Database, 5978)
Set type: transcription factor
Association: target gene-transcription factor associations predicted using known transcription factor binding site motifs
Measurement: association by computational motif search

Genes (135):
CTXN2, HCN2, PRNT, CHGA, CACNA1B, DPH2, SCN2A, MIR212, PENK, SEC14L5, HCN3, NPPC, CNTNAP2, BEX4, DDX25, BEX2, OTOA, HPCA, ENTPD2, LEP, CELF4, GAD2, PRMT8, SFXN3, SCAMP5,
SPTBN4, GOLGA7B, NEFH, VSTM2L, ANKRD34C, CCDC33, KCNH8, TMCO4, TMEM178B, BARHL1, GRM1, MIR4475, BEX1, FAM78B, EXOC3L1, LOC440040, NRSN1, SLC35A1, CYP27B1, SLC35G2, PARD6A, ZNF638, KRT86, SIRT6, CARTPT,
NMS, GPR6, SLC17A6, STMN4, TENT4B, PAQR4, MGAT5B, RHCG, SST, NEFM, GABRG2, HNF1A, NPAS4, RXFP3, MIR1253, MPV17, GRIA2, CYP11B2, CHGB, CDH23, HOOK1, SKAP1, DVL1, VRK3, NEURL4,
TMEM181, GAS2L2, FGD2, ADARB2, MIR124-2, STMN2, SYT14, RNF13, CHST8, KRT14, RXRB, FBLL1, MIR124-3, HTR5A, CRH, ACAP3, HS3ST2, PKP4, ACTA1, NYAP2, MIR5580, ATP6V0A1, TRMT61A, LOC200726, CPNE9,
RGS7BP, SLC6A5, TUBB3, SARM1, SLC12A5, SNAP25, DLG4, POU4F3, NABP2, KCNQ1DN, DNAJC6, ZNF653, CRYBA2, CEP15, PCSK2, MEIS3, RPH3A, VWC2L, CTNNA2, XPR1, POU4F2, ST8SIA3, HOXD11, TCEAL6, SRM,
VSTM2A, SLC12A1, PAXBP1-AS1, GDAP1L1, INA, ERN2, DISP3, HOXD3, CHAT, DPYSL2
